Relations of Homo sapiens ABCA2 in MSigDB transcription factor motif sets, through Pathway Commons

ABCA2 has its expression controlled by ATF4; BACH1; ETS2; JUN; MYC; NFE2; NFE2L2; PAX5; SP1; TCF3; ZBTB14.